# autosomal recessive cutis laxa type IIC

Organism: Xenopus laevis
Source: Alliance of Genome Resources disease annotations
Evidence codes: IEA electronic annotation

An autosomal recessive cutis laxa type II classic type characterized by cardiovascular involvement that has material basis in homozygous mutation in the ATP6V1E1 gene on chromosome 22q11.

Associated genes (2):
- atp6v1e1.L (ATPase, H+ transporting, lysosomal 31kDa, V1 subunit E1 L homeolog): implicated via orthology, IEA based on ATP6V1E1 (Hsa)
- atp6v1e1.S (ATPase, H+ transporting, lysosomal 31kDa, V1 subunit E1 S homeolog): implicated via orthology, IEA based on ATP6V1E1 (Hsa)

Identifier: DOID:0070140
Synonyms: ARCL2C; AUTOSOMAL RECESSIVE CUTIS LAXA TYPE 2C
Parent terms: is a autosomal recessive cutis laxa type II classic type
